Organism: Mus musculus
Source: Gene Ontology annotations
Aspect: biological process
Evidence codes: IBA biological aspect of ancestor; ISO sequence orthology; ISS sequence or structural similarity

Genes annotated directly (1):
- Nes (nestin): involved in, ISS; IBA; ISO

GO term: positive regulation of intermediate filament depolymerization
Any process that activates or increases the frequency, rate or extent of intermediate filament depolymerization.
Identifier: GO:0030844
Synonyms: up regulation of intermediate filament depolymerization; up-regulation of intermediate filament depolymerization; upregulation of intermediate filament depolymerization
Parent terms: is a regulation of intermediate filament depolymerization; is a positive regulation of cytoskeleton organization; is a positive regulation of protein depolymerization
Regulates: positively regulates intermediate filament depolymerization
